Organism: Homo sapiens
Source: Harmonizome dataset HMDB Metabolites of Enzymes
Set type: metabolite
Association: protein-metabolite associations by manual literature curation
Measurement: association by literature curation

Genes (108):
- GMIP (GEM interacting protein)
- CDC42BPA (CDC42 binding protein kinase alpha)
- TRPC7 (transient receptor potential cation channel subfamily C member 7)
- LIPF (lipase F, gastric type)
- PITPNM1 (phosphatidylinositol transfer protein membrane associated 1)
- RAPGEF2 (Rap guanine nucleotide exchange factor 2)
- MOGAT2 (monoacylglycerol O-acyltransferase 2)
- DAGLB (diacylglycerol lipase beta)
- RASGRP4 (RAS guanyl releasing protein 4)
- PLCD4 (phospholipase C delta 4)
- PRKD2 (protein kinase D2)
- CDS2 (CDP-diacylglycerol synthase 2)
- ARHGEF28 (Rho guanine nucleotide exchange factor 28)
- PLEKHM1 (pleckstrin homology and RUN domain containing M1)
- PNPLA2 (patatin like domain 2, triacylglycerol lipase)
- PLCH1 (phospholipase C eta 1)
- DGKG (diacylglycerol kinase gamma)
- DGKQ (diacylglycerol kinase theta)
- MYO9B (myosin IXB)
- AKAP13 (A-kinase anchoring protein 13)
- ARHGAP45 (Rho GTPase activating protein 45)
- PGS1 (phosphatidylglycerophosphate synthase 1)
- PRKCH (protein kinase C eta)
- CDS1 (CDP-diacylglycerol synthase 1)
- ARAF (A-Raf proto-oncogene, serine/threonine kinase)
- PRKCA (protein kinase C alpha)
- PLPP3 (phospholipid phosphatase 3)
- PLEKHM3 (pleckstrin homology domain containing M3)
- RAF1 (Raf-1 proto-oncogene, serine/threonine kinase)
- PCYT1A (phosphate cytidylyltransferase 1A, choline)
- LIPC (lipase C, hepatic type)
- SGMS1 (sphingomyelin synthase 1)
- PLCD3 (phospholipase C delta 3)
- SGMS2 (sphingomyelin synthase 2)
- DGKE (diacylglycerol kinase epsilon)
- ROCK2 (Rho associated coiled-coil containing protein kinase 2)
- PLCE1 (phospholipase C epsilon 1)
- DAGLA (diacylglycerol lipase alpha)
- VAV3 (vav guanine nucleotide exchange factor 3)
- PRKD1 (protein kinase D1)
- CIT (citron rho-interacting serine/threonine kinase)
- LPL (lipoprotein lipase)
- PRKCQ (protein kinase C theta)
- TRPC3 (transient receptor potential cation channel subfamily C member 3)
- PNLIP (pancreatic lipase)
- PLCB4 (phospholipase C beta 4)
- PRKCE (protein kinase C epsilon)
- PLCB3 (phospholipase C beta 3)
- PLCB1 (phospholipase C beta 1)
- PLCG2 (phospholipase C gamma 2)
- PLPP1 (phospholipid phosphatase 1)
- BRAF (B-Raf proto-oncogene, serine/threonine kinase)
- RASSF1 (Ras association domain family member 1)
- UNC13C (unc-13 homolog C)
- PRKCB (protein kinase C beta)
- DGKI (diacylglycerol kinase iota)
- CDC42BPB (CDC42 binding protein kinase beta)
- PNLIPRP1 (pancreatic lipase related protein 1)
- STAC3 (SH3 and cysteine rich domain 3)
- PRKCD (protein kinase C delta)
- AWAT2 (acyl-CoA wax alcohol acyltransferase 2)
- CHPT1 (choline phosphotransferase 1)
- KSR2 (kinase suppressor of ras 2)
- PLCZ1 (phospholipase C zeta 1)
- DGAT2L6 (diacylglycerol O-acyltransferase 2 like 6)
- PLCD1 (phospholipase C delta 1)
- PRKCZ (protein kinase C zeta)
- DGKK (diacylglycerol kinase kappa)
- DGAT1 (diacylglycerol O-acyltransferase 1)
- GAL3ST1 (galactose-3-O-sulfotransferase 1)
- LIPE (lipase E, hormone sensitive type)
- KSR1 (kinase suppressor of ras 1)
- SLC27A1 (solute carrier family 27 member 1)
- DEF8 (differentially expressed in FDCP 8 homolog)
- PLCG1 (phospholipase C gamma 1)
- MOGAT1 (monoacylglycerol O-acyltransferase 1)
- DGKB (diacylglycerol kinase beta)
- TNS2 (tensin 2)
- PNLIPRP2 (pancreatic lipase related protein 2 (gene/pseudogene))
- DGKH (diacylglycerol kinase eta)
- RASGRP1 (RAS guanyl releasing protein 1)
- PRKCI (protein kinase C iota)
- UNC13A (unc-13 homolog A)
- MOGAT3 (monoacylglycerol O-acyltransferase 3)
- AGK (acylglycerol kinase)
- UNC13B (unc-13 homolog B)
- PNPLA4 (patatin like domain 4, phospholipase and triacylglycerol lipase)
- DGAT2 (diacylglycerol O-acyltransferase 2)
- PLCH2 (phospholipase C eta 2)
- DGKD (diacylglycerol kinase delta)
- PNLIPRP3 (pancreatic lipase related protein 3)
- AWAT1 (acyl-CoA wax alcohol acyltransferase 1)
- CDC42BPG (CDC42 binding protein kinase gamma)
- ARHGEF2 (Rho/Rac guanine nucleotide exchange factor 2)
- CDIPT (CDP-diacylglycerol--inositol 3-phosphatidyltransferase)
- ARHGAP29 (Rho GTPase activating protein 29)
- LIPG (lipase G, endothelial type)
- PRKCG (protein kinase C gamma)
- PLCB2 (phospholipase C beta 2)
- ROCK1 (Rho associated coiled-coil containing protein kinase 1)
- VAV2 (vav guanine nucleotide exchange factor 2)
- TRPC6 (transient receptor potential cation channel subfamily C member 6)
- RASGRP2 (RAS guanyl releasing protein 2)
- PRKD3 (protein kinase D3)
- DGKA (diacylglycerol kinase alpha)
- PNPLA3 (patatin like domain 3, 1-acylglycerol-3-phosphate O-acyltransferase)
- PLPP2 (phospholipid phosphatase 2)
- CEL (carboxyl ester lipase)

Gene list: DG(20:4n6/0:0/20:4n6)
Link: http://www.hmdb.ca/metabolites/HMDB56332
